# spermatogenic failure 57

Organism: Caenorhabditis elegans
Source: Alliance of Genome Resources disease annotations
Evidence codes: IEA electronic annotation

A spermatogenic failure characterized by male infertility due to error-prone meiosis of germ cells and spermatogenic arrest at the late pachytene stage that has material basis in homozygous or compound heterozygous mutation in the PNLDC1 gene on chromosome 6q25.3.

Associated genes (1):
- parn-1 (3'-5' exoribonuclease parn-1): implicated via orthology, IEA based on PNLDC1 (Hsa)

Identifier: DOID:0112338
Synonyms: SPGF57
Parent terms: is a autosomal recessive disease; is a spermatogenic failure
